Organism: Sus scrofa
Source: Gene Ontology annotations
Aspect: molecular function
Evidence codes: IEA electronic annotation; ISS sequence or structural similarity

Genes annotated directly (1):
- MC5R: enables, IEA; ISS

Genes annotated directly: enables, IEA (4):
MC3R, MC1R, MC4R, MC2R

GO term: corticotropin receptor activity
Combining with corticotropin to initiate a change in cell activity.
Identifier: GO:0004978
Synonyms: ACTH receptor activity; adrenocorticotropic hormone receptor activity; adrenocorticotropin receptor activity
Parent terms: is a melanocortin receptor activity; is a neuropeptide receptor activity
